T-cell receptor genes
Homo sapiens, Human Protein Atlas

Genes (196):
ENSG00000289723, TRAC, TRAJ1, TRAJ10, TRAJ11, TRAJ12, TRAJ13, TRAJ14, TRAJ16, TRAJ17, TRAJ18, TRAJ19, TRAJ2, TRAJ20, TRAJ21, TRAJ22, TRAJ23, TRAJ24, TRAJ25, TRAJ26, TRAJ27, TRAJ28, TRAJ29, TRAJ3, TRAJ30,
TRAJ31, TRAJ32, TRAJ33, TRAJ34, TRAJ35, TRAJ36, TRAJ37, TRAJ38, TRAJ39, TRAJ4, TRAJ40, TRAJ41, TRAJ42, TRAJ43, TRAJ44, TRAJ45, TRAJ46, TRAJ47, TRAJ48, TRAJ49, TRAJ5, TRAJ50, TRAJ52, TRAJ53, TRAJ54,
TRAJ56, TRAJ57, TRAJ58, TRAJ59, TRAJ6, TRAJ61, TRAJ7, TRAJ9, TRAV1-1, TRAV1-2, TRAV10, TRAV12-1, TRAV12-2, TRAV12-3, TRAV13-1, TRAV13-2, TRAV14DV4, TRAV16, TRAV17, TRAV18, TRAV19, TRAV2, TRAV20, TRAV21, TRAV22,
TRAV23DV6, TRAV24, TRAV25, TRAV26-1, TRAV26-2, TRAV27, TRAV29DV5, TRAV3, TRAV30, TRAV34, TRAV36DV7, TRAV38-1, TRAV38-2DV8, TRAV39, TRAV4, TRAV40, TRAV41, TRAV5, TRAV6, TRAV7, TRAV8-1, TRAV8-2, TRAV8-3, TRAV8-4, TRAV8-6,
TRAV8-7, TRAV9-1, TRAV9-2, TRBC1, TRBC2, TRBD1, TRBJ1-1, TRBJ1-2, TRBJ1-3, TRBJ1-4, TRBJ1-5, TRBJ1-6, TRBJ2-1, TRBJ2-2, TRBJ2-2P, TRBJ2-3, TRBJ2-4, TRBJ2-5, TRBJ2-6, TRBJ2-7, TRBV10-1, TRBV10-2, TRBV10-3, TRBV11-1, TRBV11-3,
TRBV12-3, TRBV12-4, TRBV12-5, TRBV13, TRBV14, TRBV15, TRBV16, TRBV17, TRBV18, TRBV19, TRBV2, TRBV20-1, TRBV20OR9-2, TRBV23-1, TRBV24-1, TRBV25-1, TRBV27, TRBV28, TRBV29-1, TRBV3-1, TRBV30, TRBV4-1, TRBV4-2, TRBV5-1, TRBV5-3,
TRBV5-4, TRBV5-5, TRBV5-6, TRBV5-7, TRBV6-1, TRBV6-3, TRBV6-4, TRBV6-5, TRBV6-6, TRBV6-7, TRBV6-8, TRBV7-1, TRBV7-2, TRBV7-3, TRBV7-4, TRBV7-6, TRBV7-7, TRBV7-9, TRBV9, TRDC, TRDD1, TRDD2, TRDD3, TRDJ1, TRDJ2,
TRDJ3, TRDJ4, TRDV1, TRDV2, TRDV3, TRGC1, TRGC2, TRGJ1, TRGJ2, TRGJP, TRGJP1, TRGJP2, TRGV1, TRGV10, TRGV11, TRGV2, TRGV3, TRGV4, TRGV5, TRGV8, TRGV9
